Multidrug resistance protein (MDR)
Therapeutic Target Database, successful target

Synonyms: P-glycoprotein
Class: ABC transporter

Drugs by highest clinical status
Approved: Benzquinamide (inhibitor)
Phase 3: Curcumin (inhibitor)
Phase 2: MM36 (inhibitor); Ortataxel (modulator)
Discontinued in Phase 3: Valspodar (modulator)
Investigative: WK-X-34 (inhibitor); KP772 (inhibitor); Chemosensitizers (inhibitor)
